# Charcot-Marie-Tooth disease type 1G

Organism: Homo sapiens
Source: Alliance of Genome Resources disease annotations
Evidence codes: IAGP association of genotype and phenotype

A Charcot-Marie-Tooth disease type 1 characterized by distal muscle weakness and atrophy with onset in the first or second decade of life that has material basis in heterozygous mutation in the PMP2 gene on chromosome 8q21.13.

Associated genes (1):
- PMP2 (peripheral myelin protein 2): implicated, IAGP

Identifier: DOID:0111560
Synonyms: Charcot-Marie-Tooth disease, demyelinating, type 1G; Charcot-Marie-Tooth Disease Type IG; CMT1G; PMP2-related Charcot-Marie-Tooth disease type 1; PMP2-related Charcot-Marie-Tooth neuropathy type 1; PMP2-related CMT1
Parent terms: is a Charcot-Marie-Tooth disease type 1; is a autosomal dominant disease
